Organism: Candida parapsilosis CDC317
Source: Gene Ontology annotations
Aspect: molecular function
Evidence codes: IEA electronic annotation

Genes annotated directly (1):
- APN2 (DNA-(apurinic or apyrimidinic site) lyase): enables, IEA

GO term: phosphodiesterase I activity
Catalysis of the sequential hydrolytic removal of 5'-nucleotides from the 3'-hydroxy termini of 3'-hydroxy-terminated oligonucleotides.
Identifier: GO:0004528
Parent terms: is a exonuclease activity; is a phosphoric diester hydrolase activity
